PMC8630779-NIHMS1757901-supplement-6.xlsx-CCLE SINE 20Kb SV-expr UP-Gene Id
Homo sapiens, Enrichr library Rummagene signatures

Study: PMC8630779
Set type: gene sets mined from supplementary tables of open-access papers
Resource: https://rummagene.com/

Labelled up (19):
- AP5M1 (adaptor related protein complex 5 subunit mu 1)
- ATP23 (ATP23 metallopeptidase and ATP synthase assembly factor homolog)
- BMP8A (bone morphogenetic protein 8a)
- BMP8B (bone morphogenetic protein 8b)
- FXYD1 (FXYD domain containing ion transport regulator 1)
- FXYD7 (FXYD domain containing ion transport regulator 7)
- GBA1 (glucosylceramidase beta 1)
- GRB7 (growth factor receptor bound protein 7)
- H1-1 (H1.1 linker histone, cluster member)
- HPCAL4 (hippocalcin like 4)
- MRPL52 (mitochondrial ribosomal protein L52)
- MRPS7 (mitochondrial ribosomal protein S7)
- PCBP2 (poly(rC) binding protein 2)
- PWWP3B (PWWP domain containing 3B)
- SDCCAG8 (SHH signaling and ciliogenesis regulator SDCCAG8)
- SRSF5 (serine and arginine rich splicing factor 5)
- THOC6 (THO complex subunit 6)
- TIMM10B (translocase of inner mitochondrial membrane 10B)
- USP5 (ubiquitin specific peptidase 5)
